GO term: inorganic anion import across plasma membrane
Species: Rattus norvegicus
Database: Gene Ontology annotations
Description: The directed movement of inorganic anions from outside of a cell, across the plasma membrane and into the cytosol.
Identifier: GO:0098658
Synonyms: inorganic anion import into cell
Parent terms: is a inorganic anion transport; is a inorganic ion import across plasma membrane
Aspect: biological process
Evidence codes: ISO sequence orthology

Genes annotated directly (2):
- Slc12a2 (solute carrier family 12 member 2): involved in, ISO
- Slc6a1 (solute carrier family 6 member 1): involved in, ISO
